Organism: Homo sapiens
Source: DisGeNET, all sources
Class: Disease or Syndrome

Score 0.3 or more (1):
TBCE

Score 0.1 to 0.3 (14):
SDC4 CFTR CRP IFNG IL1B IL6 MBL2 MYD88 TLR2 TLR4 TNF NOD1 IRAK4 NOD2

Score below 0.1, mostly text-mined (601):
CD14, CXCL8, IL10, IL17A, TREM1, HAMP, CAMP, LCN2, ITGB2, IL22, IL23A, HIF1A, HMGB1, IFNA1, IFNA13, IL1A, IL17D, NLRP3, ALB, BTK, CSF3, FCGR1A, LYZ, TGFB1, IL27,
COPD, CALCA, CASP1, ELANE, HMOX1, IL18, ITGAM, PTX3, SMPD1, AIM2, RIPK3, TLR9, ABL1, APRT, CD40LG, MAPK14, DEFB4A, F2RL1, CXCL1, IFNB1, IL4, IL7, IRF3, LBP, MFAP1,
NOS2, PLA2G1B, PRKAA1, RAC1, STAT3, TRAF6, RIPK2, KLRK1, SETD2, CD274, BPIFA1, ATG16L1, NLRC4, STING1, DEFB4B, KLRC4-KLRK1, ACTB, APCS, STS, BMP2, C3, CAT, CD1D, CEL, CRK,
CTNNB1, DECR1, DHFR, ATN1, DUSP1, EGFR, F3, FABP5, FCGR2A, FOXO3, CFH, HP, HSPA4, HSP90AA1, CFI, IL1RN, ITGAL, MMP9, MUC1, NFKBIA, GNE, NOS1, P4HB, PF4, ABCB1,
PIK3CG, PLA2G2A, PLA2G4A, PRKAA2, PRKAB1, MAPK1, MASP1, PTGS2, REN, S100A8, SAA1, CCL5, SPP1, MAP3K7, TLR3, UROD, CXCR4, TFEB, AIMP2, IKBKG, FADD, NR1I2, PGLYRP1, GRAP2, TMEM59,
ISG15, USP15, SLC9A6, AHSA1, SLC27A5, USP18, SIRT2, SMUG1, RNF19A, POLDIP2, TBX21, MBL3P, TLR7, DEFB103B, MYDGF, ARHGEF28, ZC3H12A, DOCK8, PARP9, CD200R1, MIR21, MIR223, DEFB103A, SERPINA3, ABO,
ACTG1, ACTG2, ADAM10, ADM, GRK2, AGRP, AKT1, ALOX5, AMBP, ANXA5, XIAP, FASLG, AREG, ASS1, ATF4, ATM, ATP12A, ATP5F1A, ATR, AZU1, BCHE, BCL2, CEACAM1, BID, CXCR5,
BPI, BTF3P11, C5, C5AR1, C9, CALR, CASP2, CASP4, CASP5, CASP8, CASP9, RUNX1T1, RUNX3, CD1B, MS4A1, CD80, CD86, ENTPD1, CD58, CDK9, CDR1, CEACAM5, CEBPD, CEBPE, AKR1C4,
CHI3L1, CHRNA4, CHRNA7, CISH, CLU, CCR8, COL4A1, CPD, CRIP1, CSF2, CSRP1, CTLA4, CUX1, CYBB, CYLD, CYP27B1, CD55, ACE, DEFA5, DEFB1, CFD, DHPS, DNASE2, DOCK2, GPR183,
EDA, EDN1, ELK3, EMP1, ENO1, EPHB1, EPO, FBL, ESR1, EZH2, F2, FABP4, FCGR2B, FCN2, FGF2, FLNB, FLT4, FN1, GABPA, GBP2, GCH1, GH1, GLRX, CXCR3, FFAR2,
GRK6, CXCL2, GSK3B, GSN, HDLBP, HGF, HLA-B, HLA-E, FOXA2, HRG, PRMT1, HSPA1A, HSPA1B, HSPD1, DNAJB1, ICAM1, IRF8, IFNGR1, IGF1, IGHA1, IGHG3, IL1RAP, IL2, CXCR1, ILF2,
ILF3, CXCL10, INPP4A, INSRR, IRAK2, IRF4, IRF7, ITGB1, ITIH4, JAK3, JUN, KLRD1, KNG1, KRT5, LAMC2, LAMP2, LECT2, LGALS3BP, LNPEP, LPO, SH2D1A, M6PR, MCAM, CD46, MET,
MMP3, CD200, MPO, MSN, MST1, MT-CO2, MUC5AC, NAIP, CEACAM6, NFATC3, NFE2L2, NFKB1, NHS, NPC1, OAS1, OAS3, ODC1, OGG1, TNFRSF11B, OPRM1, OSM, P2RY2, PAEP, SERPINE1, PRKN,
PDE7A, PI3, SERPINB9, PIGR, PIK3CA, PIK3CB, PIK3CD, PLG, PML, PON2, PPARA, PPARG, PPIA, PRF1, MAPK8, PTAFR, PTBP1, TAS2R38, PTEN, PTMA, PTMAP4, PTPN11, PTPRC, NECTIN1, RAC2,
RELA, RENBP, RNF5, RNPEP, S100A6, S100A7, S100B, SAA2, SCNN1B, SCT, CCL1, CCL2, CCL3, CXCL11, SDC1, SELP, SELENOP, SET, SFTPB, SLAMF1, SLC2A1, SLC3A2, SLC5A1, SLC6A2, SLC6A13,
SOAT1, SOD1, SOX2, SPG7, SREBF2, STAT1, SYT1, HNF1A, TCF7, TRBV20OR9-2, TRD, TRG, TERT, TF, TFPI, TGFBR1, TGFBR2, THPO, TIMP1, TLR5, TNFRSF1A, TRAF3, TRPM2, UBE2I, UBE2L3,
UBE2N, SUMO1, VDR, VEGFA, TRPV1, VTN, WARS1, WNT5A, WNT11, YWHAZ, ZFP36, SLBP, TFPI2, FGF23, TCL1A, SLC7A5, NCOA3, PLA2G6, PLA2G10, TAGLN2, ULK1, FCN3, TNFSF11, USO1, ABCB11,
BECN1, MARCO, RIPK1, TNFSF14, TNFRSF11A, IL18R1, CFLAR, TAX1BP1, SOCS3, CH25H, PKD2L1, ARTN, CLDN2, FCGR2C, FCMR, IL32, MSC, KLF4, CD163, CNOT8, VAMP3, SNAP29, KL, NCR1, ITM2A,
FHL5, PIEZO1, NR2E3, HDAC6, SH2B3, EBI3, ATP6AP2, STX6, STAM2, LILRB2, TLR6, MICU1, NDRG1, TAB1, NXF1, VTI1B, KAT5, PRDX4, RBCK1, TNFSF13B, CCL27, MALT1, IFI44L, LILRB4, IL24,
ADAMTS13, FAF1, WIF1, IRAK3, DUSP12, ACKR5, VSIG4, STK38, ACOT7, ZNF292, ATG4B, NCAPD3, SIRT1, TNFRSF13B, SRRM2, SEC14L2, LY96, GCA, POU2F3, SPATA31A7, PTPN22, RBMS3, RABGEF1, DLL1, FLVCR1,
PYCARD, TBK1, USP25, SNX10, PADI1, HEBP1, ECSIT, SLC22A17, CYRIB, GDE1, TRIM33, TREM2, TOLLIP, KRT20, SMOX, ZDHHC13, FEV, RASIP1, LAMTOR1, SLC52A1, ANO1, MEG3, BATF3, ITLN1, RAB20,
RETN, PNO1, PLAAT1, MRTFA, NGB, CXCL16, ACE2, POPDC2, XYLT2, CLEC7A, GORASP1, PDIA2, WNK1, COLEC11, MUL1, HECTD3, RTL10, GSDMD, HDAC11, ALPK1, TLR10, FERMT3, KAT8, NLRC5, PROK1,
SYVN1, MAK16, GPR174, IL33, RSAD2, NLRP12, SLC46A1, TIRAP, PGLYRP2, CGAS, LEAP2, MRGPRX2, CD300LB, CST9, HJV, PLB1, PYDC2, CBLL2, DNAJB1P1, MLKL, TMEM201, MPEG1, ATP6V0D2, PCSK9, OR10A4,
IFNE, CYCSP51, IRGM, ACTBL2, FAM89A, MIRLET7I, MIR122, MIR142, MIR150, MIR155, MIR183, MIR192, MIR203A, MIR31, EIF2AK4, POTEKP, HNP1, POTEM, SEPTIN7P2, MUC5B, POTEF, MORN2, CDKN2B-AS1, C20orf181, MTCO2P12,
LINC02605

Disease: Bacterial Infections
UMLS: C0004623
